# combined oxidative phosphorylation deficiency 3

Organism: Danio rerio
Source: Alliance of Genome Resources disease annotations
Evidence codes: IEA electronic annotation

A combined oxidative phosphorylation deficiency that has material basis in homozygous or compound heterozygous mutation in the TSFM gene on chromosome 12q14.1.

Associated genes (1):
- tsfm (Ts translation elongation factor, mitochondrial): implicated via orthology, IEA based on TSFM (Hsa)

Identifier: DOID:0111486
Synonyms: concentric cardiomyopathy, hypotonia, and lactic acidosis; COXPD3; encephalomyopathy, respiratory failure, and lactic acidosis; fatal mitochondrial disease due to combined oxidative phosphorylation defect type 3; fatal mitochondrial disease due to COXPD3; TSFM-related condition
Parent terms: is a autosomal recessive disease; is a combined oxidative phosphorylation deficiency; is a lactic acidosis; is a mitochondrial myopathy; is a Muscle Hypotonia
